ETV3
Homo sapiens, miEAA, miRTarBase mature

microRNAs (95):
hsa-miR-6769b-3p hsa-miR-328-3p hsa-miR-5698 hsa-miR-548j-3p hsa-miR-5010-5p hsa-miR-1470 hsa-miR-548l hsa-miR-3689c hsa-miR-6788-5p hsa-miR-625-5p hsa-miR-4713-5p hsa-miR-4742-3p hsa-miR-568 hsa-miR-3183 hsa-miR-6832-3p hsa-miR-3136-3p hsa-miR-2114-5p hsa-miR-4714-3p hsa-miR-3675-3p hsa-miR-548x-3p hsa-miR-2276-5p hsa-miR-4665-5p hsa-miR-548am-3p hsa-miR-6513-5p hsa-miR-5004-5p
hsa-miR-642a-5p hsa-miR-4303 hsa-miR-30c-1-3p hsa-miR-223-5p hsa-miR-887-5p hsa-miR-30c-2-3p hsa-miR-511-3p hsa-miR-3185 hsa-miR-4480 hsa-miR-502-5p hsa-miR-19a-3p hsa-miR-6780a-5p hsa-miR-4723-5p hsa-miR-6777-3p hsa-miR-548ae-3p hsa-miR-7111-5p hsa-miR-4762-3p hsa-miR-8080 hsa-miR-581 hsa-miR-204-5p hsa-miR-4682 hsa-miR-3689a-3p hsa-miR-3913-5p hsa-miR-6741-3p hsa-miR-2116-3p
hsa-miR-150-5p hsa-miR-4667-3p hsa-miR-182-5p hsa-miR-4755-5p hsa-miR-623 hsa-miR-7106-5p hsa-miR-6727-3p hsa-miR-6870-5p hsa-miR-5006-3p hsa-miR-4446-5p hsa-miR-30b-3p hsa-miR-7155-3p hsa-miR-3942-5p hsa-miR-3156-3p hsa-miR-4668-5p hsa-miR-7109-3p hsa-miR-7154-3p hsa-miR-3122 hsa-miR-548aj-3p hsa-miR-450a-1-3p hsa-miR-6886-3p hsa-miR-1273h-5p hsa-miR-548aq-3p hsa-miR-6779-5p hsa-miR-532-3p
hsa-miR-196a-5p hsa-miR-1275 hsa-miR-4703-5p hsa-miR-4525 hsa-miR-7158-5p hsa-miR-760 hsa-miR-938 hsa-miR-211-5p hsa-miR-1252-5p hsa-miR-4723-3p hsa-miR-4301 hsa-miR-6872-3p hsa-miR-6816-3p hsa-miR-4722-3p hsa-miR-3689b-3p hsa-miR-548ah-3p hsa-miR-6825-5p hsa-miR-4726-3p hsa-miR-19b-3p hsa-miR-1197
